Compound: PD217461
Species: Homo sapiens
Database: Probes & Drugs

Targets (6):
- CASP3 (caspase 3): biochemical pActivity 4.44
- KMT2A (lysine methyltransferase 2A): biochemical pActivity 4.9
- MAPT (microtubule associated protein tau): biochemical pActivity 4.6
- MEN1 (menin 1): biochemical pActivity 4.9
- SENP7 (SUMO specific peptidase 7): biochemical pActivity 5.05
- TRPV1 (transient receptor potential cation channel subfamily V member 1): biochemical pActivity 5.55
